Organism: Schizosaccharomyces pombe
Source: PomBase single-locus phenotype annotations

Genes whose perturbation gives this phenotype (2):
- mcm4 (MCM DNA helicase complex subunit Mcm4): rid2-1 (nucleotide_mutation, Not assayed or wild type, cell growth assay) PMID:20799962
- rif1 (telomere length regulator Rif1): rif1delta (deletion, Other) PMID:26436827

Further genes annotated to more specific terms (15):
- taz1 (telomere length regulator)
- hpz1 (zf-PARP type zinc finger protein Hpz1, implicated in DNA repair)
- rum1 (CDK inhibitor Rum1)
- poz1 (protein Poz1)
- pcn1 (DNA polymerase delta processivity factor)
- cdc20 (DNA polymerase epsilon catalytic subunit Cdc20)
- cdc2 (cyclin-dependent protein kinase Cdk1/Cdc2)
- set2 (histone lysine H3-K36 methyltransferase Set2)
- mrc1 (claspin)
- bub1 (protein kinase Bub1)
- cds1 (replication checkpoint kinase cds1)
- sld3 (DNA replication pre-initiation complex subunit Sld3)
- rhp18 (postreplication repair E3 ubiquitin-protein ligase)
- wee1 (protein kinase Wee1)
- rap1 (telomere-binding protein Rap1)

Phenotype: abnormal mitotic DNA replication initiation
A cellular process phenotype observed in the vegetative growth phase of the life cycle in which the initiation of nuclear DNA replication is abnormal.
Identifier: FYPO:0001344
Synonyms: abnormal DNA replication initiation during mitotic cell cycle; abnormal DNA replication initiation during vegetative growth
Parent terms: is a abnormal DNA replication initiation; is a abnormal mitotic DNA replication
Child terms with annotated genes: premature mitotic DNA replication initiation (8); decreased mitotic DNA replication initiation (1); delayed onset of mitotic DNA replication initiation (6); increased mitotic DNA replication initiation from inefficient origin (1); abolished mitotic DNA replication initiation (2)
